# endocardium morphogenesis

Organism: Rattus norvegicus
Source: Gene Ontology annotations
Aspect: biological process
Evidence codes: IEA electronic annotation; ISO sequence orthology

The process in which the anatomical structure of the endocardium is generated and organized. The endocardium is an anatomical structure comprised of an endothelium and an extracellular matrix that forms the innermost layer of tissue of the heart, and lines the heart chambers.

Genes annotated directly (2):
- Notch1 (notch receptor 1): involved in, IEA; ISO
- Rbpj (recombination signal binding protein for immunoglobulin kappa J region): involved in, ISO

Further genes annotated to more specific terms (4):
- Prox1 (prospero homeobox 1)
- Sox18 (SRY-box transcription factor 18)
- Sox17 (SRY-box transcription factor 17)
- Ovol2 (ovo-like zinc finger 2)

Identifier: GO:0003160
Parent terms: is a anatomical structure morphogenesis; part of endocardium development
Child terms with annotated genes: endocardium formation (4)
